Organism: Homo sapiens
Source: Enrichr library GTEx Tissues V8 2023
Set type: genes expressed above or below average in a tissue or tissue sample
Resource: https://gtexportal.org/home/

Up-regulated or higher (100):
OR52N1 SOCS3 LRRN4 ADAMTS9 RASIP1 LPL FABP4 CYYR1 TSHZ2 DCUN1D3 SRPX AVPR2 LGALS12 ALOX15 NR1H3 PDPN FAM89A MSLN HAS1 WNT11 PRRT4 RNF125 AGPAT2 ADIPOQ DUSP6
EDNRB TM4SF18 LYVE1 KDR MUC16 CDH5 CD300LG UPK3B NOTCH4 MYC GAS1 CIDEA SOX18 MEST GPR4 CLEC10A SNAI1 NOCT SLC7A10 PPP1R15B VWF CDC42EP2 ADGRF5 TIMP4 FGF10
FZD4 SIGLEC1 MT1A F13A1 SELP NWD2 RDH5 PRKAR2B ARHGEF15 MMP19 AQP7 AADACL4 PNPLA2 ROBO4 MAP3K8 AIFM2 PPARG MT1M MS4A4A MMRN2 OR52N5 BTNL9 GPD1 PLTP TMEM88
GNAT3 TIE1 GPIHBP1 APOLD1 ADGRL4 FOLR2 SRPX2 CD36 CD209 PROKR1 NMB ADAMTS4 NXNL1 GFPT2 ITLN1 SPAAR TMEM132C DLC1 CD93 CLDN15 CPXM1 FAM110D PLXNA4 SOX17 RBP7

Gene set: Adipose - Visceral (Omentum) Male 40-49
